# hsa-miR-675

Organism: Homo sapiens
Source: Harmonizome dataset TargetScan Predicted Conserved microRNA Targets
Set type: microRNA
Association: target gene-microRNA associations predicted using conserved miRNA seed sequences
Measurement: association by computational motif search

microRNA 675. microRNAs (miRNAs) are short (20-24 nt) non-coding RNAs that are involved in post-transcriptional regulation of gene expression in multicellular organisms by affecting both the stability and translation of mRNAs. miRNAs are transcribed by RNA polymerase II as part of capped and polyadenylated primary transcripts (pri-miRNAs) that can be either protein-coding or non-coding. The primary transcript is cleaved by the Drosha ribonuclease III enzyme to produce an approximately 70-nt stem-loop precursor miRNA (pre-miRNA), which is further cleaved by the cytoplasmic Dicer ribonuclease to generate the mature miRNA and antisense miRNA star (miRNA*) products. The mature miRNA is incorporated into a RNA-induced silencing complex (RISC), which recognizes target mRNAs through imperfect base pairing with the miRNA and most commonly results in translational inhibition or destabilization of the target mRNA. The RefSeq represents the predicted microRNA stem-loop. [provided by RefSeq, Sep 2009] (NCBI Entrez Gene Database, 100033819)

Genes (6):
GGCX CALN1 ZNF385A MIER2 ARK2C KMT2D

Link: http://www.targetscan.org/cgi-bin/targetscan/vert_70/targetscan.cgi?mirg=hsa-miR-675
